Organism: Homo sapiens
Source: LncTarD

Positively regulated targets (5):
- BCL2 (BCL2 apoptosis regulator): Critical limb ischaemia, angiogenesis(+); PMID 31589383
- CD44 (CD44 molecule (IN blood group)): Gastric cancer, ceRNA(miR-211-3p), cell invasion(-);cell proliferation(-);prognosis; Gastric cancer, ceRNA(miR-[0-9]11-3p), cell metastasis(+);cell proliferation(+);angiogenesis(+); PMID 25277524, 32185664
- EEF2K (eukaryotic elongation factor 2 kinase): Non-small cell lung cancer, ceRNA(miR-661), tumorigenesis(+); PMID 30522114
- MAPK1 (mitogen-activated protein kinase 1): Gastric cancer, ceRNA(miR-378), cell proliferation(+); PMID 29785127
- MET (MET proto-oncogene, receptor tyrosine kinase): Colorectal cancer, ceRNA(miR-34a), cell invasion(+); PMID 32185664

Negatively regulated targets (4):
- miR-331-3p: Glioblastoma, sponge, cell proliferation(+);cell migration(+);cell invasion(+);apoptosis process(-); PMID 30657584
- miR-382-5p: Rheumatoid arthritis, sponge, cell proliferation(+);cell invasion(+);cell migration(+); PMID 29692777
- miR-575: Rheumatoid arthritis, sponge, cell proliferation(+);cell invasion(+);cell migration(+); PMID 29692777
- MIR211 (microRNA 211): Critical limb ischaemia, angiogenesis(+); PMID 31589383

Regulator (lncRNA or gene): GAPLINC (gastric adenocarcinoma associated, positive CD44 regulator, long intergenic non-coding RNA)
